Phenotype: glomerulosclerosis
Species: Rattus norvegicus
Database: Rat Genome Database, Mammalian Phenotype annotations
Description: hyaline deposits or scarring within the renal glomeruli, often occurring with renal arteriosclerosis or diabetes
Identifier: MP:0005264
Synonyms: glomerular sclerosis
Parent terms: is a cortical renal glomerulopathies

Genes whose perturbation gives this phenotype (6):
- Ednra (endothelin receptor type A): PMID:16157796
- Lepr (leptin receptor): PMID:27465994; PMID:28746409
- Mmp2 (matrix metallopeptidase 2): PMID:37643020
- Shc1 (SHC adaptor protein 1): PMID:27270176
- Sod3 (superoxide dismutase 3): PMID:31972339
- Trpc6 (transient receptor potential cation channel, subfamily C, member 6): PMID:29923767
